# cardiac atrium morphogenesis

Organism: Danio rerio
Source: FishEnrichr library Phenotype GeneRIF Predicted zscore
Set type: genes predicted for the term from their co-expression with genes already linked to it

Genes (88):
actc2 adgra2 ahr2 angptl2b aqp8a.1 avpr1aa bag3 bmp10 cav1 cdh2 cdh5 cmlc1 dhh dtnba dusp6 ednraa efnb2b ehd1b epas1b erg fgf3 flncb flt1 foxc1a gapdh
gas6 gata4 gata5 gata6 ghrb gna12a gpib heg1 hspa12b hspb11 hspb7 igf2b il6st itga5 jam3b kank2 kcnh6a kdr lama5 lpp lrrc39 ltbp3 mcamb mef2ca msna
msrb3 mustn1b mvp mylk3 myo18ab myo1cb myo1ea nkx2-5 notch1b nppa nppb plod1a popdc2 ppp2r3a rbm24a rnf207b rock2a sele spry4 stat3 tbx20 tbx5a tek tgfb2 tgfb3
tie1 tmem88a tnfrsf1a tnnt2a trim63a trpv4 unc45b vclb vgll4b wnt4 wwtr1 zeb1b zfpm1
